MP:0002664 decreased circulating adrenocorticotropin level
Mus musculus, Enrichr library MGI Mammalian Phenotype 2017

Set type: genes associated with a phenotype

Genes (10):
Nr3c1, Ptger1, Avpr1b, Cpe, Ntrk2, Ddx20, Lif, Pde8b, Pomc, Ptger3
